Organism: Rattus norvegicus
Source: Alliance of Genome Resources disease annotations
Evidence codes: IEA electronic annotation

Associated genes (1):
- Cox11 (cytochrome c oxidase copper chaperone COX11): implicated via orthology, IEA based on COX11 (Hsa), COX11 (Sce)

Disease: mitochondrial complex IV deficiency nuclear type 23
A cytochrome-c oxidase deficiency disease characterized by infantile onset encephalopathy that has material basis in homozygous mutation in the COX11 gene on chromosome 17q22.
Identifier: DOID:0070485
Synonyms: MC4DN23
Parent terms: is a autosomal recessive disease; is a cytochrome-c oxidase deficiency disease
